Organism: Homo sapiens
Source: Biocyc, Enrichment Map gene sets

Genes (6):
- GPX3 (glutathione peroxidase 3)
- GPX4 (glutathione peroxidase 4)
- GSR (glutathione-disulfide reductase)
- GPX7 (glutathione peroxidase 7)
- GPX2 (glutathione peroxidase 2)
- GPX1 (glutathione peroxidase 1)

Pathway: glutathione-peroxide redox reactions
Identifier: PWY-4081
